Disease: Charcot-Marie-Tooth disease type 6
Species: Danio rerio
Database: Alliance of Genome Resources disease annotations
Description: A Charcot-Marie-Tooth disease that is characterized by early-onset optic atrophy resulting in progressive visual loss and peripheral axonal sensorimotor neuropathy with highly variable age at onset and severity.
Identifier: DOID:0080068
Synonyms: Charcot-Marie-Tooth disease 6; CMT6; hereditary motor and sensory neuropathy type 6; hereditary motor and sensory neuropathy, type VI; hereditary motor and sensory neuropathy VI; HEREDITARY MOTOR AND SENSORY NEUROPATHY WITH OPTIC ATROPHY
Parent terms: is a Charcot-Marie-Tooth disease
Evidence codes: IEA electronic annotation

Associated genes (4):
- mfn2 (mitofusin 2): implicated via orthology, IEA based on MFN2 (Hsa)
- pdxka (pyridoxal (pyridoxine, vitamin B6) kinase a): implicated via orthology, IEA based on PDXK (Hsa)
- pdxkb (pyridoxal (pyridoxine, vitamin B6) kinase b): implicated via orthology, IEA based on PDXK (Hsa)
- slc25a46 (solute carrier family 25 member 46): implicated via orthology, IEA based on SLC25A46 (Hsa), Slc25A46a (Dme), Slc25A46b (Dme), Slc25a46 (
